MMP12 (Homo sapiens): relations recorded in MSigDB transcription factor motif sets

MMP12 has its expression controlled by ATF3; HOXA4; JUN.